Usher syndrome type 1F
Mus musculus, Rat Genome Database disease ontology annotations

An Usher syndrome type 1 that has material basis in caused by homozygous or compound heterozygous mutation in the PCDH15 gene on chromosome 10q.

Identifier: DOID:0110832
Synonyms: USH1F; Usher syndrome type IF
Parent terms: is a Usher syndrome type 1
Child terms with annotated genes: Usher Syndrome, Type ID/F (1)
Evidence codes: IAGP association of genotype and phenotype; ISO sequence orthology

Genes annotated directly (2):
- Pcdh15 (protocadherin 15): IAGP from MouseDO; ISO from CTD; ISO from OMIM; 1 more
- Zfhx4 (zinc finger homeodomain 4): ISO from ClinVar PMID:25741868
